Organism: Rattus norvegicus
Source: miEAA, miRWalk GO mature

microRNAs (3):
rno-miR-26b-5p, rno-miR-290, rno-miR-543-5p

microRNA set: GO0005640 nuclear outer membrane
